Organism: Homo sapiens
Source: miEAA, NPInter mature

microRNAs (5):
hsa-miR-130a-3p, hsa-miR-23a-3p, hsa-miR-23b-3p, hsa-miR-23c, hsa-miR-342-3p

microRNA set: AC006011.4
